Organism: Homo sapiens
Source: DisGeNET, all sources
Class: Disease or Syndrome

Score 0.3 or more (3):
AQP4, GFAP, MBP

Score 0.1 to 0.3 (5):
CD59, HLA-DRB1, IL6, MOG, TNXB

Score below 0.1, mostly text-mined (163):
MS4A1, KRT20, IL10, CSF2, IL17A, LAMC2, MTR, RBM45, CD19, HLA-DPB1, IFNB1, TNF, ALB, AQP1, HLA-DRB3, HSPA5, IL1B, IL7R, IL22, SERPING1, CD27, CD40LG, CD58, CD68, CISH,
CYP7A1, GTF2I, HLA-DQA1, HLA-DQB1, PLXNA2, S100B, TLR2, TNFRSF1A, CCL26, CXCL13, IL21, MINDY4, IL33, FCRL3, IL31, AGT, AGTR2, AMH, ANGPT1, BCL2, BDNF, PRDM1, CD40, CLU, CCR3,
COX8A, CRP, CST3, CUX1, CYP27B1, CD55, ACE, EPO, FCGR3A, GPC5, FUT4, GRN, CFH, CFHR1, HLA-DPA1, HLA-G, HMGB1, HP, IRF8, IFNAR2, IGHG3, IL2RA, IL4, IL6R, IL7,
IL9, CXCR2, IL15, IL16, IRF5, MIP, MMP9, MPO, NEFL, NFKB2, GNE, OAS3, OPA1, PIK3CA, PIK3CB, PIK3CD, PIK3CG, PTX3, CCL2, CCL3, CCL7, CCL11, CCL13, CCL19, SDC1,
PMEL, SLC1A2, SPP1, STAT4, SULT1A3, TEK, TGFB1, TGFBI, TIMP1, TLR4, TPMT, TNFSF4, UBC, CDR3, FZD4, CH25H, MSC, CD163, ABCG2, QKI, ATG5, GTF2IRD1, SART3, ABCC4, IFI30,
TNFSF13B, TPX2, LPAR3, CADM1, TAFA5, PTPN22, SND1, IL36A, EIF3K, CD274, IL19, FOXP3, RASL12, CSAD, TLR9, MYDGF, RGMA, ACE2, LGR6, IL25, ASCC2, MRGPRX3, MRGPRX4, GPR151, OXER1,
GPRC6A, MRGPRX1, TSPAN33, SLC26A5, MIR126, MIR223, VN1R17P, GPR166P, MIR326, SULT1A4, MIR660, SLX1A-SULT1A3, PGR-AS1

Disease: Neuromyelitis Optica
UMLS: C0027873
